Organism: Macaca mulatta
Source: Gene Ontology annotations
Aspect: molecular function
Evidence codes: IEA electronic annotation

Genes annotated directly (2):
- GDPD2 (glycerophosphodiester phosphodiesterase domain containing 2): enables, IEA
- GDPD4 (glycerophosphodiester phosphodiesterase domain containing 4): enables, IEA

GO term: GPI anchor phospholipase C activity
Catalysis of the reaction: glycoprotein phosphatidylinositol + H2O = phosphatidate + glycoprotein inositol, by cleavage of the  first phosphodiester bond between the phosphate and glycerol.
Identifier: GO:0140335
Synonyms: glycoprotein phospholipase C activity; glycosylphosphatidyl inositol-anchor protein phospholipase C activity; GPI-PLC activity
Parent terms: is a C-type glycerophospholipase activity
